Disease: Childhood Undifferentiated Pleomorphic Sarcoma
Species: Homo sapiens
Database: DisGeNET, all sources
UMLS: C3899638
Class: Neoplastic Process

Score below 0.1, mostly text-mined (27):
- PDGFRA (platelet derived growth factor receptor alpha)
- AMPD2 (adenosine monophosphate deaminase 2)
- CDKN2A (cyclin dependent kinase inhibitor 2A)
- CTLA4 (cytotoxic T-lymphocyte associated protein 4)
- EPAS1 (endothelial PAS domain protein 1)
- EWSR1 (EWS RNA binding protein 1)
- FGFR3 (fibroblast growth factor receptor 3)
- HIF1A (hypoxia inducible factor 1 subunit alpha)
- HMBS (hydroxymethylbilane synthase)
- IDH1 (isocitrate dehydrogenase (NADP(+)) 1)
- IGF1R (insulin like growth factor 1 receptor)
- IGF2 (insulin like growth factor 2)
- LMNA (lamin A/C)
- MAGEA3 (MAGE family member A3)
- MDM2 (MDM2 proto-oncogene)
- MET (MET proto-oncogene, receptor tyrosine kinase)
- ABCC1 (ATP binding cassette subfamily C member 1 (ABCC1 blood group))
- NTSR1 (neurotensin receptor 1)
- STAT3 (signal transducer and activator of transcription 3)
- TP53 (tumor protein p53)
- EZR (ezrin)
- CD163 (CD163 molecule)
- YAP1 (Yes1 associated transcriptional regulator)
- WWTR1 (WW domain containing transcription regulator 1)
- UBASH3A (ubiquitin associated and SH3 domain containing A)
- PRDM10 (PR/SET domain 10)
- MIR152 (microRNA 152)
